# MHHCALL4

Organism: Homo sapiens
Source: Harmonizome dataset CCLE Cell Line Gene Expression Profiles
Set type: cell line
Association: gene-cell line associations by differential expression of gene across cell lines
Measurement: gene expression by microarray

disease: leukemia, pre-B cell (Cell Line Ontology, CLO_0007717)

High expression (545):
PTH2, TRAV10, TRAV8-1, SCARF1, INO80, KCNK12, ARL11, GNG7, NOL8, ANKMY1, TEX12, CD19, GAB1, KCNK3, LCN10, TRAV12-1, KCNA5, TRAV5, BRF1, CNOT8, SOCS2, SETX, TEP1, OPALIN, TMEM106A,
ELFN1, ADARB2-AS1, AK7, VSIG10, TRAV6, TIAM2, MEGF11, PIK3C2B, MME, TLE4, ARMH1, SLC43A2, RCBTB1, APAF1, FPGS, B3GNT2, FCHSD2, TSPOAP1, TCL6, C3orf62, TTF1, CRAMP1, CEP68, TBC1D14, PARP15,
PPP1R18, LINC00324, LOC100128751, FLJ38379, KIF16B, TTC7A, NIBAN3, INSR, CPNE2, RGMA, CEACAM21, HECW1, LPAR6, CDK9, MIS18BP1, MIR600HG, SLC7A13, VPREB3, ARRDC2, TCL1A, NT5C1B, HPS4, SETD2, DIPK1C, KCNN1,
CIAO3, BANK1, RBM5, OFD1, DNTT, NME8, TCL1B, MACROH2A1, PPP2R3B, BLNK, QRSL1, LAT2, GBP4, ABCA9, HIVEP2, FBXW4P1, DAGLB, NCF4, KASH5, CECR2, TASL, PSMA3-AS1, CLIP2, GIMAP4, PAG1,
UBA7, HSH2D, LRRC8C, BCL11A, RAG1, PLEKHG4B, EBF1, AEBP1, CA6, OR8B2, IRGM, SLC35E3, ZFHX3, MDM4, RASD1, TRIM38, ZNF107, IGLL1, ATM, PTEN, SPPL2B, TRAC, C1QTNF4, CCL17, CMTM2,
STARD9, SH3RF3, NKTR, ZNF564, TOP2B, LDB3, GABPB1-IT1, ZCCHC7, SCMH1, DRICH1, PAN3, MEF2C, LEMD3, CCDC81, RSBN1, VPS13C, ADGRF3, ALDH5A1, UPF2, UBASH3B, PIK3CG, SETDB2, S1PR4, LINC00494, H4C6,
CELF6, LTB, AP1B1, OR2B6, LOC100130100, GINS3, CARINH, RCSD1, JMJD1C, VPREB1, SH2D4B, RB1, STK38, AHRR, ZNF626, ZNF296, HMGB1, FLI1, CTDP1, PER3P1, PUM2, OSTM1-AS1, ARHGAP17, MED13L, TNRC6B,
SYNGR1, CARD8, WTAP, MTUS2, SH2D3C, CLEC14A, TBX21, CRADD, LEF1, PIK3AP1, WBP1L, PHF11, MILR1, TMEM217, EQTN, COLQ, CHST15, PIKFYVE, DPEP1, RGL1, VAV1, LCN8, RAB8A, MAP1S, BCR,
TIFAB, APBB1IP, GPR146, FBH1, TEX26-AS1, CCDC7, YPEL1, APOL4, SNX2, DCLRE1C, PGBDF, CALHM6, ZNF117, SMIM21, POLH, IKZF1, MEF2A, DEFB121, ANKRD16, SPAM1, CYBC1, SRSF5, SUSD3, LOC100506374, NRIP1,
CHD9, KDM2B, TNFRSF1B, ZNF608, KHDRBS3, ABHD17B, TERF2, H1-5, CYTL1, TRAF3IP2, RBM6, KANK3, SLC7A6, ARID1B, FAM111A, SPATS2L, CCL25, SYNCRIP, LINC00528, NEURL1B, ZNF407, ELFN2, CHD1, ABCD4, BMP2K,
TBC1D5, ZNF41, CIB4, FBRSL1, AKNA, GEN1, CNTRL, ZNF136, EIF4G3, USF3, TAPT1, RGS19, CD72, CDK6, GSDME, KMT2E, C8orf44, PABIR3, UGP2, PHLPP1, TSC22D4, ZNF439, SCN4A, TRANK1, PBRM1,
GIMAP2, RAG2, ITGA4, SSBP2, TMPO, SUN2, P2RX1, SPTLC2, XPNPEP2, ZNF493, BEND5, SEPTIN9, OR51I2, CCNT2, TP53INP1, TRPV1, TAF1, SRBD1, WDR37, SIN3B, BNIP2, SMARCA5, MATR3, CCDC12, STOML3,
TLR1, FRMD4B, DCANP1, STK32B, FAM117B, FOLR2, LCORL, DOCK8, MAP3K2, WASHC4, DENND3, KAT6B, CTCF, RABEP2, SIN3A, IL18BP, ZNF22, PRDX1, HAR1A, CRLF3, ZZEF1, PPM1F, LOC286367, NGLY1, CREB1,
FAM76B, ZNF292, GIMAP6, TMEM154, MGMT, NR2C2, LOC400692, EFCAB13, LRP5L, PTK2B, PAPOLB, DOCK11, ZNF423, NOD1, IRF1, ERG, SLC22A16, PAN3-AS1, ZNF548, LIN54, WWC3, TSNAXIP1, ADPRM, DRC8, NKAIN4,
GIMAP7, FNBP1, SPO11, PSMA6, NUDT1, AFF3, PLA2G2F, PATZ1, POU2F1, PTGDR, ZNF709, CNR2, IRAG1-AS1, TBC1D10C, AUTS2, TERB2, TEC, EDEM1, MAPKBP1, MMP25, LINC00427, CAPSL, MS4A4A, SLC35E2A, IRAG1,
NUB1, HMHB1, EIF2AK3, SYCN, PLCL2, LRFN2, MIB1, HEXD, SAA3P, FAM215A, AGPAT4-IT1, ARGLU1, MYCBP2, FHIT, TREX2, PLVAP, LOC100507654, OSGEP, DCK, DTX3L, LOC100506459, WASF2, ZNF785, TMEM272, ABHD18,
ARHGAP45, LST1, CFAP97, TNF, SASH3, CD47, HNRNPH1, FAM193B, C1QTNF3, TCF3, ATAD5, FUT7, SMG1, NLRP12, BPIFC, GLE1, INE1, PSME1, TNK2, DBIL5P2, SRRD, ANP32A-IT1, MPO, ATXN7, MED9,
LRRC70, MS4A1, SSH2, UBTF, LINC00852, ZNF70, ANXA2R, CBX5, THRAP3, TAS2R13, NOP53, CNPY3, CBFB, ZNF766, BDP1, ERICH1, WDR49, CISH, TRA2A, ZC3H12D, CD1C, MARF1, CENPC, PITPNM2, ZMAT1,
PIK3R1, LOC100506016, DDHD1, MBNL3, CREBBP, KNTC1, GNRHR, GNA15, LAIR1, STRBP, PAOX, XPO1, FRYL, DICER1, ACTR2, GRK2, ZNF33A, GDI2, TRIM22, CARF, CIITA, NBEAL2, MTMR14, ZHX2, LILRA2,
HTRA3, SLC25A25, LINC00597, PPM1B, PTP4A3, MYO9B, ZNF160, USP34, TIA1, FLT3, ATF7IP2, SP3, PRR5L, PER2, ABI1, GVINP1, SRSF3, MACO1, LAPTM5, TBC1D22B, LOC153684, PSD3, MAX, ZC4H2, LOC100506882,
RIC1, YLPM1, GIMAP1, R3HDM1, BRD1, GRIK5, COX19, DCAF1, RNASEH2B, CXCR3, XBP1, PSMB10, RBM15, BRPF1, SMC6, AQP8, HLX, RGS12, LY86, RNF38, WIPF1, MDM2, EVI2B, STK10, PIK3CD,
MYO1H, SHOC2, JCHAIN, DTNBP1, CPXM1, SCAI, PATE2, NFATC2IP, EWSR1, SMARCD2, CELF2, HLA-DPB1, STARD7, SREK1, ZBTB49, CTNS, ATAD2B, HLA-DRA, LOC100130503, ARID5A

Low expression (239):
UAP1, B4GALT5, APOOL, RYK, BTG3, AACS, MLF2, PEX11G, COPS7A, FNDC3B, SNORD114-3, MTX2, C20orf204, DPPA2, TRMT5, NDFIP1, BAG3, S100A10, STXBP5, PPID, AHSG, SLC45A1, CYSTM1, DSTN, ST7,
RBFOX2, PI4K2A, PSMB5, C8orf82, SLC19A2, GTF3C3, ZNF514, TBC1D12, KLHL10, SLC38A6, ZDHHC14, OTUD7B, PIP4K2C, CSTPP1, DHX32, MNAT1, PHLDB1, ZNF473CR, SCD, PLEKHA8, ITGAV, LRFN3, FKBP14, MINPP1, SFXN1,
ANXA5, TPCN1, MREG, TANC1, ADORA1, THAP10, NAPEPLD, B4GALT4, IMMP2L, APLP2, PCCA, PCBD1, PCTP, TMEM38B, GNPDA1, NCEH1, DNAJC1, NBR1, TPI1, DBNDD1, MTFR1, SERAC1, TMEM63B, CNIH4, DTD1,
MFF, AGAP3, HNRNPLL, ARHGEF12, PAM, BEST2, CTSC, PRXL2C, PLD3, PAWR, PECR, PDLIM5, DEF8, EXT2, PEA15, TULP3, FUCA2, DSTNP2, DHRS7, YIF1A, NXN, LINC00467, EXT1, LMNA, LIMA1,
HIVEP1, SH3BP4, PRDX5, ZC2HC1A, MAP3K13, CDC42BPB, MCF2L-AS1, ZNF683, FCRLB, MRPL51, EPB41L5, PINK1, GDE1, GPI, FAM81A, RGS2, LINC00543, APBB1, MBTPS2, CST2, MYO1C, TRAV40, DHCR24, RXYLT1, SLC2A8,
ATP1B1, GRIK3, FKBP4, IMPACT, PON2, TLE3, P3H4, SURF4, ID1, PLXNA1, PPP4R3C, PEX5, NECAP1, CD63, TFG, BMPR1A, PEX11A, TUBG2, ALS2, ABCC10, PTMS, PLS1, B9D1, TES, IDH1,
SNHG11, NDFIP2, MORN2, HDAC11, MOK, DCBLD1, NTNG1, PPIC, RGMB, SELENOS, SCGB3A1, SC5D, NSDHL, ECE1, OTUB2, SLC44A1, RBBP8NL, GIPR, NEDD4L, MORC4, CBY1, BCAR1, TUBB2A, SLC22A5, SGCB,
LACTB2, LAPTM4B, NALCN, APOBEC3A, EHD4, LINC00290, CASC2, PMM1, TRIM3, C11orf24, PFN2, GRHL1, POR, TMEM54, SPX, LOC100506922, LMO3, COX7A2, MGST3, SEM1, MGAT4B, ART4, ALOX12, GPHN, TLCD3A,
SLC22A1, LARP6, ACVR2A, MYDGF, PLOD3, CAPRIN2, TCTN1, THEM4, TUBG1, CAPN2, FAM50A, CDC14B, HEMK2, TMEM132B, STEAP1B, ARL2, KIF3B, PRAM1, SPIRE1, FAM174A, GYG1, ATOX1, ASPH, CDK20, SRI,
GINM1, RAB1A, PLPP1, CLDN12, MEIS2, DSTYK, ACADS, GLMP, UPP1, ST7-AS1, PLEKHA5, ALDH3A2, TYR, SLC41A2
